# TG(15:0/20:1(11Z)/18:1(11Z))

Organism: Homo sapiens
Source: Harmonizome dataset HMDB Metabolites of Enzymes
Set type: metabolite
Association: protein-metabolite associations by manual literature curation
Measurement: association by literature curation

Genes (34):
LIPA P4HB CD36 PNLIPRP1 APOA4 MOGAT1 PNPLA3 CEL APOB MOGAT3 CPT1B CETP DGAT2 APOA5 APOE MOGAT2 APOA1 LPL PNLIPRP2 PLB1 LIPE MTTP MGLL LIPG SLC27A1
LIPC CES1 APOC3 CPT2 PNLIP CPT1A DGAT1 LIPF PNPLA4

Link: http://www.hmdb.ca/metabolites/HMDB43287
